Organism: Homo sapiens
Source: ChEA3 tissue library, pancreas
Content: genes co-expressed with the factor in samples of this tissue

Co-expressed genes (300):
CDH2, CDH6, FAT3, IGF2BP1, TUBB3, PCDHB5, COL4A6, SOX4, FBN3, FLRT3, TRIM71, FZD5, NUAK1, LIN28B, EXOC7, KCNH5, DBN1, USP22, AMOT, LRIG3, RBM15B, CBX2, PCDHB2, PLSCR5, CGA,
BTN1A1, TRIM24, OTX2, ARL5B, GLDC, RPS3AP42, LAPTM4B, ZBTB39, HIC2, SP8, LAMA1, KDM5B, DIPK2A, CCNJ, TLE1, SELENOP, ZNF560, PGAM1P9, OR4K8P, NNAT, AC104131.1, APOE, TBL1XR1, MEX3A, PRTG,
LIN28A, FRAS1, GUCY1A2, HEPH, PLA2G12B, ZNF286A, FLRT2, DPYSL3, UNC93A, HTR1E, PABPC4L, NR6A1, FOXA1, ADAMTS9, SPRING1, GPR161, MICOS10P4, VCAN, RP11-415I12.2, MARCHF11, SLC2A3, AKR1D1, ADAMTS16, FZD7, GPRC5C,
PLEKHA8, CASTOR2, SOX11, CLDN19, ANGPT2, CLCA1, SNCAIP, TEAD2, FREM2, C5, TGIF2, CAVIN4, COL26A1, TYRO3, RELN, NCAPD2P1, SMO, PCDHGA11, CD276, COL4A5, DCAF12L2, TLN2, VWCE, TLE1P1, CNTNAP4,
LDHB, ZFP42, SNX19P1, CAMSAP1, ARHGAP42, AC012078.2, IGDCC4, CKAP4, IPO5P1, DPY19L3, MYL3, HNRNPA0, CPN1, UBTD2, PCDHGB4, GTF2IP4, VPS18, TET1, ZNF74, ARID3A, SERPINH1, TBX20, HMGB1P38, GRIP1, SALL4,
GSTP1, JAG1, SYTL5, ENAH, DNMT3A, SNX19P3, LLGL1, NMRK2, PGA5, SMARCD1, SLIT3, ZNF71, SERINC5, PXDN, CLDN6, TMEM200C, FN1, ACVR2B, B3GALT1, CTNNBIP1, ADGRL3, NTS, PPP1R3A, NPPB, AC243790.1,
MEX3B, NPY1R, KDM6A, DNAJC22, NDUFB11P1, CCDC141, LRRN4, SPMIP5, CCAR2, TMEM144, RP11-366M4.19, HAO2, PATZ1, AMHR2, HNF4A, DUSP5, NLGN4X, STX3, LYPD6, MACROH2A2, DCHS1, CADM4, SRY, FAM171A2, ABL1,
ZNF764, TENT5B, ARID3B, ENC1, BMP2, KRTAP9-9, FZD2, LRRN1, ZFTA, NUDT4, H3C6, ZSCAN2, ROR2, MTTP, MAGED4B, ADGRA3, CCNJL, N4BP2, TUBB2B, CCDC8, APOA2, EPHA6, TP53INP1, CBS, MSANTD3-TMEFF1,
H3C12, CYMP, PLCG1, SCUBE3, BCL7A, FIGNL2, ZBED4, NDST1, DSC2, GJA1, SBK1, LAMB1, ADAMTS19, HAPLN1, PTPRG, CRACD, CNTN6, GATA4, LRP6, SPTBN1, EFNB2, PCDH10, GATA6, PGA4, RAB11FIP4,
EGFLAM, TMTC4, COL25A1, TDG, EPHB4, ADGRF2P, F2RL1, SMARCAD1, KEL, IGSF3, PROKR1, FZD8, PRSS35, ARHGAP42P2, PLPPR3, F2, LYPD6B, PKP2, ADGRL2, KIF26B, SNX6P1, TUBA5P, ISX, MARCKSL1, ZIK1,
APOC1, SPINDOC, E2F5, CCND2, TSPAN6, LYPD1, FOXO3B, CTD-2265D6.2, DLG5, APELA, STK35, ST8SIA2, CSRP2, P3H1, SLC2A8, TRIL, CTD-2005D20.1, SPHK2, PCDHA10, UBFD1, PCMTD1P2, ACSS3, PCDHA12, ZNF629, ATP2B1,
MVB12B, HYCC1, GREB1, SHF, ZNF738, RP11-162P23.2, PARD6G, NINL, EFNA4, PTPN5, ZNF740, XKR8, GAL3ST3, ATXN7L3, ADAMTS7, LRRC41, VCP, UBTFL1, PRSS23, NGF, ACTC1, ELAVL2, S1PR3, RAD1P2, SINHCAF

Transcription factor: ZNF48 (zinc finger protein 48)
